# malonyl-CoA catabolic process

Organism: Xenopus laevis
Source: Gene Ontology annotations
Aspect: biological process
Evidence codes: ISS sequence or structural similarity

The chemical reactions and pathways resulting in the breakdown of malonyl-CoA, the S-malonyl derivative of coenzyme A.

Genes annotated directly (1):
- nudt19.L (nudix hydrolase 19 L homeolog): acts upstream of or within, ISS

Identifier: GO:2001294
Synonyms: malonyl-CoA breakdown; malonyl-CoA catabolism; malonyl-CoA degradation
Parent terms: is a sulfur compound catabolic process; is a purine-containing compound catabolic process; is a nucleoside phosphate catabolic process; is a malonyl-CoA metabolic process
